Organism: Danio rerio
Source: FishEnrichr library GO Biological Process GeneRIF
Set type: genes linked to the term through PubMed papers that mention both

Genes (9):
192346, ambra1a, ambra1b, gli1, gli2a, kif7, nfixa, prdm1a, sox6

Set: positive regulation of ATPase activity (GO:0032781)
